Organism: Aspergillus nidulans FGSC A4
Source: Gene Ontology annotations
Aspect: cellular component
Evidence codes: IBA biological aspect of ancestor; IEA electronic annotation

Genes annotated directly (3):
- ANIA_04959 (Mcm10/DnaG-type zinc finger protein): is active in, IBA
- pif1: is active in, IBA
- ANIA_10635 (chromatin-binding protein CTF4): is active in, IBA; IEA

Genes annotated directly: located in, IEA (8):
- ANIA_06070 (MCM DNA helicase complex subunit MCM4)
- ANIA_05992 (mini-chromosome maintenance complex protein 7)
- ANIA_07994 (MCM DNA helicase complex subunit MCM5)
- ANIA_02491 (MCM DNA helicase complex subunit MCM2)
- psf1
- ANIA_10497 (MCM DNA helicase complex subunit MCM3)
- ANIA_00228 (MCM DNA helicase complex subunit MCM6)
- mus81

Further genes annotated to more specific terms (13):
- ANIA_00260 (DNA primase subunit PRI2)
- tof1 (putative DNA repair protein (Tof1))
- ANIA_02446 (putative DNA polymerase delta subunit 4)
- ANIA_06827 (putative ssDNA binding protein Ssb3)
- ANIA_00582 (putative replication factor-a protein)
- ANIA_07308 (uncharacterized protein)
- ANIA_06977 (Chromosome segregation in meiosis protein 3)
- ANIA_07423 (replication factor A subunit protein RFA1)
- ANIA_10470 (DNA-directed DNA polymerase delta subunit POL31)
- ANIA_07325 (DNA-directed DNA polymerase delta POL3)
- ANIA_10755 (DNA-directed DNA polymerase alpha catalytic subunit POL1)
- ANIA_03033 (DNA primase subunit PRI1)
- ANIA_10855 (DNA-directed DNA polymerase alpha subunit POL12)

GO term: nuclear replication fork
The Y-shaped region of a nuclear replicating DNA molecule, resulting from the separation of the DNA strands and in which the synthesis of new strands takes place. Also includes associated protein complexes.
Identifier: GO:0043596
Parent terms: is a replication fork; part of nuclear chromosome
Child terms with annotated genes: replication fork protection complex (2); nuclear replisome (11)
